microRNA set: interleukin-18 binding (GO:0042007)
Species: Mus musculus
Database: miEAA, GO Annotations indirect mature

microRNAs (27):
mmu-miR-30a-5p, mmu-miR-30d-5p, mmu-miR-466i-3p, mmu-miR-876-3p, mmu-miR-466k, mmu-miR-1198-5p, mmu-miR-675-3p, mmu-miR-466p-5p, mmu-miR-466a-5p, mmu-miR-1187, mmu-miR-329-3p, mmu-miR-15a-5p, mmu-miR-362-3p, mmu-miR-140-5p, mmu-miR-297a-5p, mmu-miR-30e-5p, mmu-miR-297c-5p, mmu-miR-466i-5p, mmu-miR-511-3p, mmu-miR-30c-5p, mmu-miR-466l-5p, mmu-miR-466e-5p, mmu-miR-384-5p, mmu-miR-466d-5p, mmu-miR-297b-5p,
mmu-miR-30b-5p, mmu-miR-1188-5p
